# enzyme activator activity

Organism: Homo sapiens
Source: Gene Ontology annotations
Aspect: molecular function
Further genes annotated only to more specific terms: 574
Evidence codes: EXP inferred from experiment; IBA biological aspect of ancestor; IDA direct assay; IEA electronic annotation; IMP mutant phenotype; ISS sequence or structural similarity; TAS traceable author statement

A molecular function regulator that increases a catalytic activity.

Genes annotated directly (69):
- PRKCD (protein kinase C delta): enables, IDA PMID:16611985
- MSH2 (mutS homolog 2): enables, IDA (has input WRN; part of mismatch repair; has input WRN; part of negative regulation of DNA recombination) PMID:17715146
- MMP15 (matrix metallopeptidase 15): enables, TAS PMID:7559440; IEA
- GPR158 (G protein-coupled receptor 158): enables, IDA (has input RGS7) PMID:31189666; IDA (part of regulation of G protein-coupled receptor signaling pathway; has input RGS7) PMID:36996198; IEA
- MLH1 (mutL homolog 1): enables, IDA (has input WRN; part of mismatch repair; has input WRN; part of negative regulation of DNA recombination) PMID:17715146
- DDOST (dolichyl-diphosphooligosaccharide--protein glycosyltransferase non-catalytic subunit): enables, IMP (occurs in oligosaccharyltransferase complex; has input STT3A; has input STT3B; directly positively regulates dolichyl-diphosphooligosaccharide-protein glycotransferase activity) PMID:22467853
- CASP9 (caspase 9): enables, TAS PMID:9390557
- BCAS3 (BCAS3 microtubule associated cell migration factor): enables, IBA; IEA
- NANOS1 (nanos C2HC-type zinc finger 1): enables, IDA (part of mRNA destabilization; has input CCR4-NOT complex) PMID:24736845; IEA
- PLAUR (plasminogen activator, urokinase receptor): enables, IDA (occurs in plasma membrane; has input PLAU; directly positively regulates serine-type endopeptidase activity) PMID:1689240
- ARL1 (ARF like GTPase 1): enables, IDA PMID:9624189
- GMFB (glia maturation factor beta): enables, TAS PMID:8798479
- GMFG (glia maturation factor gamma): enables, TAS PMID:8798479
- SUZ12 (SUZ12 polycomb repressive complex 2 subunit): enables, IMP (has input EZH2) PMID:15385962; IMP PMID:28229514
- MMP24 (matrix metallopeptidase 24): enables, TAS PMID:10363975; IEA
- MDM4 (MDM4 regulator of p53): enables, IDA (part of negative regulation of signal transduction by p53 class mediator; occurs in nucleoplasm; has input MDM2; directly positively regulates ubiquitin protein ligase activity) PMID:25384516
- CLPSL2 (colipase like 2): enables, IEA; IBA
- CTSA (cathepsin A): enables, TAS PMID:3107551; IDA (has input NEU1) PMID:37205763
- DBNL (drebrin like): enables, TAS PMID:10567356
- WDR4 (WDR4 tRNA N7-guanosine methyltransferase non-catalytic subunit): enables, IDA (has input METTL1) PMID:36599982; IDA (has input METTL1) PMID:36599985; IDA (has input METTL1) PMID:37369656
- FNIP1 (folliculin interacting protein 1): enables, IDA (part of positive regulation of TORC1 signaling; occurs in lysosomal membrane; has input FLCN; directly positively regulates GTPase activator activity) PMID:24081491
- DBF4 (DBF4-CDC7 kinase regulatory subunit): enables, TAS PMID:10373557
- CFLAR (CASP8 and FADD like apoptosis regulator): enables, IDA (has input CASP3) PMID:9208847; IEA
- ACBD6 (acyl-CoA binding domain containing 6): enables, EXP PMID:30642881; IBA
- ABL2 (ABL proto-oncogene 2, non-receptor tyrosine kinase): enables, IDA (part of cellular response to oxidative stress; has input GPX1) PMID:12893824
- PRKCE (protein kinase C epsilon): enables, IMP (part of xenobiotic catabolic process; part of toxin catabolic process; has input UGT1A7) PMID:18556656
- MMP17 (matrix metallopeptidase 17): enables, TAS PMID:8640782
- PARP1 (poly(ADP-ribose) polymerase 1): enables, IDA (has input CNOT12) PMID:25749521
- DPM2 (dolichyl-phosphate mannosyltransferase subunit 2, regulatory): enables, IDA (occurs in dolichol-phosphate-mannose synthase complex; has input DPM1) PMID:10835346
- TRIM23 (tripartite motif containing 23): enables, TAS PMID:8473324
- CLPS (colipase): enables, IEA; IBA
- POR (cytochrome p450 oxidoreductase): enables, IDA (has input CYP2D6; has input CYP2C9) PMID:19448135
- NANOS3 (nanos C2HC-type zinc finger 3): enables, IDA (part of mRNA destabilization; has input CCR4-NOT complex) PMID:24736845; IEA
- STRIT1 (small transmembrane regulator of ion transport 1): enables, ISS
- KRTCAP2 (keratinocyte associated protein 2): enables, IMP (occurs in oligosaccharyltransferase complex; has input STT3A; has input STT3B; directly positively regulates dolichyl-diphosphooligosaccharide-protein glycotransferase activity) PMID:22467853
- CLPSL1 (colipase like 1): enables, IEA; IBA
- RAMAC (RNA guanine-7 methyltransferase activating subunit): enables, IDA PMID:27422871; IBA
- ERCC5 (ERCC excision repair 5, endonuclease): enables, IDA (has input NTHL1) PMID:9927729
- HSPB2 (heat shock protein family B (small) member 2): enables, TAS PMID:9490724
- SAE1 (SUMO1 activating enzyme subunit 1): enables, TAS PMID:9920803
- TIMELESS (timeless circadian regulator): enables, IDA (has input DDX11) PMID:26503245
- MIA2 (MIA SH3 domain ER export factor 2): enables, TAS PMID:9356211
- NANOS2 (nanos C2HC-type zinc finger 2): enables, IDA (part of mRNA destabilization; has input CCR4-NOT complex) PMID:24736845; IEA
- KAT2B (lysine acetyltransferase 2B): enables, IDA (has input PARP1) PMID:19470756
- MID1IP1 (MID1 interacting protein 1): enables, IBA; IEA
- RAB3GAP2 (RAB3 GTPase activating non-catalytic protein subunit 2): enables, TAS PMID:9733780
- POLD2 (DNA polymerase delta 2, accessory subunit): enables, IDA PMID:9148910
- XRCC4 (X-ray repair cross complementing 4): enables, IDA (part of positive regulation of phosphatidylserine exposure on apoptotic cell surface; occurs in cytoplasm; has input XKR4; directly positively regulates phospholipid scramblase activity) PMID:33725486
- SDHAF4 (succinate dehydrogenase complex assembly factor 4): enables, ISS; IEA
- EED (embryonic ectoderm development): enables, IDA (has input EZH2) PMID:15385962; IMP PMID:28229514; IBA; IEA
- ABL1 (ABL proto-oncogene 1, non-receptor tyrosine kinase): enables, IDA (part of cellular response to oxidative stress; has input GPX1) PMID:12893824
- DNMT3L (DNA methyltransferase 3 like): enables, IDA PMID:16543361; IBA; IEA
- PITRM1 (pitrilysin metallopeptidase 1): enables, TAS PMID:9733512
- PARK7 (Parkinsonism associated deglycase): enables, IDA (has input PYCR1; part of regulation of mitochondrial membrane potential) PMID:23743200
- DPM3 (dolichyl-phosphate mannosyltransferase subunit 3, regulatory): enables, IDA (occurs in dolichol-phosphate-mannose synthase complex; has input DPM1) PMID:10835346
- DAD1 (defender against cell death 1): enables, IMP (occurs in oligosaccharyltransferase complex; has input STT3A; has input STT3B; directly positively regulates dolichyl-diphosphooligosaccharide-protein glycotransferase activity) PMID:22467853
- RFC1 (replication factor C subunit 1): enables, TAS PMID:8954124
- SLX4 (SLX4 structure-specific endonuclease subunit): enables, IDA PMID:19596235
- SNCA (synuclein alpha): enables, IDA (has input GPX1; directly positively regulates glutathione metabolic process) PMID:23507046
- PPP1R12B (protein phosphatase 1 regulatory subunit 12B): enables, TAS PMID:9570949
- NCOR2 (nuclear receptor corepressor 2): enables, IDA (has input HDAC3) PMID:22230954
- SIRT1 (sirtuin 1): enables, IDA (has input WRN) PMID:18203716
- RACK1 (receptor for activated C kinase 1): enables, IDA (has input PDE4D; part of positive regulation of adenylate cyclase-activating G protein-coupled receptor signaling pathway) PMID:20819076
- CXCL1 (C-X-C motif chemokine ligand 1): enables, TAS PMID:9079638
- PRKRA (protein activator of interferon induced protein kinase EIF2AK2): enables, IDA PMID:29170442; TAS PMID:9687506
- FAM47E (family with sequence similarity 47 member E): enables, IMP (has input PRMT5) PMID:33376131
- XRCC5 (X-ray repair cross complementing 5): enables, TAS (has input TERT; part of telomere maintenance via telomerase) PMID:19188702
- MMP16 (matrix metallopeptidase 16): enables, TAS PMID:7559440; IEA
- FXN (frataxin): enables, IDA (has input FECH; occurs in mitochondrion; part of heme biosynthetic process) PMID:15123683; IDA (has input NFS1) PMID:28634302; IDA (has input NFS1) PMID:38627381

Genes annotated directly: enables, IBA (6):
- RAMACL (RNA guanine-7 methyltransferase activating subunit like)
- WRNIP1 (WRN helicase interacting protein 1)
- UTP14A (UTP14A small subunit processome component)
- UTP14C (UTP14C small subunit processome component)
- CASP3 (caspase 3)
- SSBP1 (single stranded DNA binding protein 1)

Genes annotated directly: enables, IEA (12):
- ALOX5AP (arachidonate 5-lipoxygenase activating protein)
- APOC2 (apolipoprotein C2)
- COQ8A (coenzyme Q8A)
- COQ9 (coenzyme Q9)
- COX17 (cytochrome c oxidase copper chaperone COX17)
- DCP1A (decapping mRNA 1A)
- DCP1B (decapping mRNA 1B)
- GM2A (ganglioside GM2 activator)
- LRCOL1 (leucine rich colipase like 1)
- LTC4S (leukotriene C4 synthase)
- MGST2 (microsomal glutathione S-transferase 2)
- SFRP2 (secreted frizzled related protein 2)

Identifier: GO:0008047
Parent terms: is a enzyme regulator activity; is a molecular function activator activity
Child terms with annotated genes: GTPase activator activity (250); acetyltransferase activator activity (11); cyclase activator activity (12); superoxide-generating NADPH oxidase activator activity (11); peptidase activator activity (62); kinase activator activity (158); phosphatase activator activity (31); sphingolipid activator protein activity (2); DNA polymerase processivity factor activity (2); tyrosine 3-monooxygenase activator activity (1); L-dopa decarboxylase activator activity (1); ornithine decarboxylase activator activity (3); phosphatidylcholine-sterol O-acyltransferase activator activity (6); lipase activator activity (27); ubiquitin-protein transferase activator activity (18); recombinase activator activity (2); DNA strand exchange activator activity (1); tRNA methyltransferase activator activity (1); guanyl nucleotide exchange factor activator activity (7); nuclease activator activity (2)
